Organism: Danio rerio
Source: Gene Ontology annotations
Aspect: biological process
Evidence codes: IBA biological aspect of ancestor; IMP mutant phenotype

Genes annotated directly (6):
- foxi3a (forkhead box I3a): acts upstream of or within, IMP PMID:16946087
- jag1b (jagged canonical Notch ligand 1b): acts upstream of or within, IMP PMID:34962934
- jag2a (jagged canonical Notch ligand 2a): acts upstream of or within, IMP PMID:34962934
- mib1 (MIB E3 ubiquitin protein ligase 1): acts upstream of or within, IMP PMID:34962934
- ovol1a (ovo-like zinc finger 1a): involved in, IBA
- svep1 (sushi, von Willebrand factor type A, EGF and pentraxin domain containing 1): acts upstream of or within, IMP PMID:27892606

Further genes annotated to more specific terms (66):
- pdzd7b (PDZ domain containing 7b)
- smpx (small muscle protein X-linked)
- atp11a (ATPase phospholipid transporting 11A)
- tgm1l2 (transglutaminase 1 like 2)
- irf7 (interferon regulatory factor 7)
- gmds (GDP-mannose 4,6-dehydratase)
- capn12 (calpain 12)
- dlx4b (distal-less homeobox 4b)
- prox1a (prospero homeobox 1a)
- slc44a4 (solute carrier family 44 member 4)
- lhfpl5b (LHFPL tetraspan subfamily member 5b)
- kdf1a (keratinocyte differentiation factor 1a)
- hcn1 (hyperpolarization activated cyclic nucleotide gated potassium channel 1)
- krt8 (keratin 8)
- stat3 (signal transducer and activator of transcription 3 (acute-phase response factor))
- myo6b (myosin VIb)
- mvda (mevalonate (diphospho) decarboxylase a)
- tomt (transmembrane O-methyltransferase)
- pcdh15a (protocadherin-related 15a)
- tgm1l6 (transglutaminase 1-like 6)
- gfi1ab (growth factor independent 1A transcription repressor b)
- trrap (transformation/transcription domain-associated protein)
- myo6a (myosin VIa)
- mcoln1b (mucolipin TRP cation channel 1b)
- cops5 (COP9 signalosome subunit 5)
- clrn2 (clarin 2)
- slc26a2 (solute carrier family 26 member 2)
- ybx1 (Y box binding protein 1)
- mcoln1a (mucolipin TRP cation channel 1a)
- pacsin1b (protein kinase C and casein kinase substrate in neurons 1b)
- dlx3b (distal-less homeobox 3b)
- s1pr2 (sphingosine-1-phosphate receptor 2)
- neurod1 (neuronal differentiation 1)
- slc4a2b (solute carrier family 4 member 2b)
- tmem132e (transmembrane protein 132E)
- foxi3b (forkhead box I3b)
- otofb (otoferlin b)
- rbm24a (RNA binding motif protein 24a)
- pho (phoenix)
- atoh1a (atonal bHLH transcription factor 1a)
- ush1ga (Usher syndrome 1Ga (autosomal recessive))
- gpr156 (G protein-coupled receptor 156)
- wars1 (tryptophanyl-tRNA synthetase 1)
- si:dkey-222n6.2 (si:dkey-222n6.2)
- kdf1b (keratinocyte differentiation factor 1b)
- lmx1bb (LIM homeobox transcription factor 1, beta b)
- fgf3 (fibroblast growth factor 3)
- lrp5 (low density lipoprotein receptor-related protein 5)
- krt5 (keratin 5)
- krt4 (keratin 4)
- abcb6a (ATP binding cassette subfamily B member 6 (LAN blood group) a)
- foxj1b (forkhead box J1b)
- si:dkey-222f2.1 (si:dkey-222f2.1)
- insm1a (INSM transcriptional repressor 1a)
- zgc:136930 (zgc:136930)
- dcdc2b (doublecortin domain containing 2B)
- grxcr1a (glutaredoxin and cysteine rich domain containing 1 a)
- dctn2 (dynactin subunit 2)
- ush1c (Usher syndrome 1C)
- slc33a2 (solute carrier family 33 member 2)
- pax5 (paired box 5)
- myo7aa (myosin VIIAa)
- atp6v0d1 (ATPase H+ transporting V0 subunit d1)
- tgm1 (transglutaminase 1, K polypeptide)
- irx4a (iroquois homeobox 4a)
- cdh2 (cadherin 2, type 1, N-cadherin (neuronal))

GO term: epidermal cell differentiation
The process in which a relatively unspecialized cell acquires specialized features of an epidermal cell, any of the cells making up the epidermis.
Identifier: GO:0009913
Parent terms: is a epithelial cell differentiation; part of epidermis development
Child terms with annotated genes: epidermal cell fate specification (2); keratinocyte differentiation (13); hair cell differentiation (54)
